# Cardiac conduction disorders

Organism: Homo sapiens
Source: Enrichr library PheWeb 2019
Set type: genes mapped to variants associated with a trait
Resource: http://pheweb.sph.umich.edu/

Genes (26):
AKR1E2 ATXN7L1 AURKB BMP6 C6orf62 CNTNAP2 DUSP22 EPHX1 ETS1 FAM20C FAM78A GSG1L IRX5 KIRREL3 RILPL2 SERPINA5 SLCO3A1 SOX3 SPRED1 TDP2 TGFB2 TRPC7 WWOX ZFYVE9 ZNF334
ZNF91
